Organism: Homo sapiens
Source: ChEA3 tissue library, all tissues
Content: genes co-expressed with the factor in samples of this tissue

Co-expressed genes (300):
TAF1C, HDAC10, LZTR1, KAT2A, TMEM259, WASH2P, PILRB, SH3GLB2, SNRNP70, MAN2C1, KIFC2, MAPK8IP3, RHOT2, ARFGAP1, NSUN5P1, LENG8, GLI4, CPSF1, SH2B1, RTEL1-TNFRSF6B, ACAP3, SGSM2, HSF4, ANAPC2, CLASRP,
RHPN1, ACADVL, PRAME, EME2, ATXN2L, MZF1, NAT9, WASH6P, DUS1L, PPIL2, CDK5RAP3, HGS, PI4KAP2, ATN1, SYMPK, CCNL2, TNK2, RAB11FIP3, FAM193B, FHIP2B, FASTK, IDUA, TMEM94, TSC2, OR4F17,
DMPK, RECQL4, KLHL17, AKAP8L, TOP3B, TTLL3, TUBGCP6, D2HGDH, MICALL2, ENGASE, ULK3, PLXNB3, SKIC2, RP11-514P8.6, INPPL1, CUL7, MOGS, PTOV1, CDK10, ZFTRAF1, RUSF1, PPP1R16A, CSNK1D, REPIN1, NOXA1,
FBXL6, MTA1, ABCA7, UBAC1, RGL2, CUL9, GGA3, PCED1A, SRRM2, LRRC14, ACIN1, WDR6, AC145212.2, MYO15B, HDAC7, ZMIZ2, ZSWIM8, MIB2, NRBP2, CENPT, WASH7P, GPAA1, MAN2A2, HAGHL, DCAF15,
E4F1, WASH3P, DGCR8, MROH1, DPP7, CHTF18, SF3A2, TRABD, PNPLA7, NPIPA1, WASH5P, ATP13A1, CRACR2B, CLCN7, DNM2, ZNF276, CPNE7, AC093838.4, EML3, SIN3B, PPP1R12C, SHARPIN, INTS1, BRAT1, KMT2B,
GOLGA8A, SCRIB, HSF1, NPDC1, BTBD2, SLC33A2, CDC37, CAMTA2, FAAP100, STK11, ADAMTS14, CIZ1, XKR3, ARRDC1, NPEPL1, BAG6, SLC25A29, ZDHHC8, TYK2, SUGP2, DENND4B, AP1G2, ULK1, CLK2, INTS11,
ARFGAP2, OR51I2, NEURL4, MED15, FAM156B, SNAPC4, WDR90, FAM178B, PLXNB1, PIEZO1, PARP10, B4GALNT4, MINK1, ZNF446, SMG5, LDB1, TMEM63A, CCDC57, PYCR2, PLEKHG4, NOC2L, NUP214, PHF19, REXO1, CIRBP,
TRMT2A, ICAM5, SRRT, CNOT3, AHSA2P, TRAPPC14, MCRIP2, SCNN1D, RAB40C, VARS1, CTU2, OSBPL7, MAPK11, HERC2P2, NISCH, PABPC1L, ARHGDIA, MC1R, IRF3, UBALD1, JMJD8, DGKQ, GOLGA8B, MLLT6, NDOR1,
PYGO2, PRRC2A, FZR1, CIMAP1B, PIGQ, ADAMTSL4, ZACN, MED16, C1orf159, HIP1R, LRRC24, MBD6, SAP25, PI4KAP1, LONP1, DDX11, AL589743.1, GTPBP2, CAPN15, POM121C, SLC25A22, XAB2, ZNF865, PKD1P6, LZTS2,
DNHD1, TNRC18, INO80E, SLC38A10, ARHGAP39, POLRMT, ZNF316, AMH, PTPN23, SLC2A4RG, SHROOM1, LMF2, LLGL2, TMEM129, ADAMTS10, MEN1, MOV10, RNF40, SBF1, KAZALD1, VARS2, LTBP3, PKD1, MLST8, INTS3,
SGSM3, AJM1, OR6L2P, FHOD1, GDI1, TRMT1, PPP6R2, VPS9D1, KDM5C, MATCAP1, NDUFV1, HID1, PLCH2, FBRSL1, RNF224, PPP1R35, PFKL, CASKIN2, MROH6, RCE1, MAFK, TNS2, RP11-259G18.2, GPS1, RP11-5A19.5,
CHERP, YJEFN3, ZNF598, POM121, TAOK2, CIC, ZNF646, WFIKKN1, MAPK12, RXRB, CSNK1G2, TMC6, USP21, TIGD5, ARHGAP4, MT-ND4, MAN1B1, PRKRIP1, DOT1L, SYNGAP1, KEL, AMDHD2, PBX2, RFNG, DGKZ

Transcription factor: ZNF692 (zinc finger protein 692)
